CHEMBL209793
Homo sapiens, DSigDB

Evidence: PubChem bioassay activity

Targets (5):
- VDR (vitamin D receptor): Potency 7.5193 uM
- EHMT2 (euchromatic histone lysine methyltransferase 2): Potency 12.5893 uM
- MAPT (microtubule associated protein tau): Potency 15.8489 uM
- TDP1 (tyrosyl-DNA phosphodiesterase 1): Potency 8.1995 uM
- RACGAP1 (Rac GTPase activating protein 1): IC50 79.5 uM
